GO term: activin receptor binding
Species: Mus musculus
Database: Gene Ontology annotations
Description: Binding to an activin receptor.
Identifier: GO:0070697
Parent terms: is a transmembrane receptor protein serine/threonine kinase binding
Child terms with annotated genes: type I activin receptor binding (3); type II activin receptor binding (3)
Aspect: molecular function
Evidence codes: IBA biological aspect of ancestor; IEA electronic annotation; IPI physical interaction; ISO sequence orthology

Genes annotated directly (6):
- Fkbp1a (FK506 binding protein 1a): enables, ISO
- Smad7 (SMAD family member 7): enables, IEA; ISO
- Cripto (cripto, EGF-CFC family member): enables, IBA; IEA
- Magi2 (membrane associated guanylate kinase, WW and PDZ domain containing 2): enables, IPI with Acvr2a (has input Acvr2a) PMID:10681527
- Cfc1 (cryptic, EGF-CFC family member 1): enables, IPI with UniProtKB:P36896 PMID:12052855; IBA; IEA
- Smurf1 (SMAD specific E3 ubiquitin protein ligase 1): enables, ISO

Further genes annotated to more specific terms (4):
- Inhba (inhibin beta-A)
- Nodal (nodal growth differentiation factor)
- Smad6 (SMAD family member 6)
- Synj2bp (synaptojanin 2 binding protein)
